Gene list: Phagosome
Species: Danio rerio
Database: FishEnrichr library KEGG 2019
Set type: genes taking part in a curated pathway

Genes (150):
- actb1 (actin, beta 1)
- actb2 (actin, beta 2)
- atp6ap1a (ATPase H+ transporting accessory protein 1a)
- atp6ap1b (ATPase H+ transporting accessory protein 1b)
- atp6v0a1a (ATPase H+ transporting V0 subunit a1a)
- atp6v0a1b (ATPase H+ transporting V0 subunit a1b)
- atp6v0a2a (ATPase H+ transporting V0 subunit a2a)
- atp6v0a2b (ATPase H+ transporting V0 subunit a2b)
- atp6v0b (ATPase H+ transporting V0 subunit b)
- atp6v0ca (ATPase H+ transporting V0 subunit ca)
- atp6v0cb (ATPase H+ transporting V0 subunit cb)
- atp6v0d1 (ATPase H+ transporting V0 subunit d1)
- atp6v0e1 (ATPase H+ transporting V0 subunit e1)
- atp6v0e2 (ATPase H+ transporting V0 subunit e2)
- atp6v1aa (ATPase H+ transporting V1 subunit Aa)
- atp6v1ab (ATPase H+ transporting V1 subunit Ab)
- atp6v1b2a (ATPase H+ transporting V1 subunit B2a)
- atp6v1b2b (ATPase H+ transporting V1 subunit B2b)
- atp6v1c1a (ATPase H+ transporting V1 subunit C1a)
- atp6v1c1b (ATPase H+ transporting V1 subunit C1b)
- atp6v1d (ATPase H+ transporting V1 subunit D)
- atp6v1e1b (ATPase H+ transporting V1 subunit E1b)
- atp6v1f (ATPase H+ transporting V1 subunit F)
- atp6v1g1 (ATPase H+ transporting V1 subunit G1)
- atp6v1h (ATPase H+ transporting V1 subunit H)
- c3a.1 (complement C3a, tandem duplicate 1)
- c3a.2 (complement C3a, tandem duplicate 2)
- c3a.3 (complement C3a, tandem duplicate 3)
- c3a.6 (complement C3a, tandem duplicate 6)
- calr (calreticulin)
- calr3a (calreticulin 3a)
- calr3b (calreticulin 3b)
- canx (calnexin)
- cd36 (CD36 molecule (CD36 blood group))
- colec11 (collectin subfamily member 11)
- colec12 (collectin subfamily member 12)
- comp (cartilage oligomeric matrix protein)
- coro1a (coronin 1A)
- ctsl.1 (cathepsin L.1)
- ctsla (cathepsin La)
- ctslb (cathepsin Lb)
- ctss1 (cathepsin S, ortholog 1)
- ctss2.1 (cathepsin S, ortholog2, tandem duplicate 1)
- ctss2.2 (cathepsin S, ortholog 2, tandem duplicate 2)
- cyba (cytochrome b-245 alpha chain)
- cybb (cytochrome b-245 beta chain)
- dync1h1 (dynein, cytoplasmic 1, heavy chain 1)
- dync1i1
- dync1i2a (dynein, cytoplasmic 1, intermediate chain 2a)
- dync1i2b (dynein, cytoplasmic 1, intermediate chain 2b)
- dync1li1 (dynein, cytoplasmic 1, light intermediate chain 1)
- dync1li2 (dynein, cytoplasmic 1, light intermediate chain 2)
- dync2h1 (dynein cytoplasmic 2 heavy chain 1)
- eea1 (early endosome antigen 1)
- hbl2 (hexose-binding lectin 2)
- hbl4 (hexose-binding lectin 4)
- hgs (hepatocyte growth factor-regulated tyrosine kinase substrate)
- ighv4-5 (immunoglobulin heavy variable 4-5)
- itga2.2 (integrin subunit alpha 2, tandem duplicate 2)
- itga5 (integrin subunit alpha 5)
- itgav (integrin subunit alpha V)
- itgb1a (integrin subunit beta 1a)
- itgb1b (integrin subunit beta 1b)
- itgb1b.2 (integrin, beta 1b.2)
- itgb2 (integrin subunit beta 2)
- itgb3b (integrin subunit beta 3b)
- itgb5 (integrin subunit beta 5)
- lamp1a (lysosome associated membrane protein 1a)
- lamp1b (lysosome associated membrane protein 1b)
- m6pr (mannose-6-phosphate receptor (cation dependent))
- marco (macrophage receptor with collagenous structure)
- mhc1uea (major histocompatibility complex class I UEA)
- mhc1uxa2 (major histocompatibility complex class I UXA2)
- mhc2a (major histocompatibility complex class II integral membrane alpha chain gene)
- mhc2daa (major histocompatibility complex class II DAA gene)
- mhc2dab (major histocompatibility complex class II DAB gene)
- mhc2dcb (major histocompatibility complex class II DCB gene)
- mhc2dga (major histocompatibility complex class II DGA gene)
- mhc2dgb (major histocompatibility complex class II DGB gene)
- mrc1a (mannose receptor, C type 1a)
- mrc1b (mannose receptor, C type 1b)
- mrc2 (mannose receptor, C-type 2)
- ncf1 (neutrophil cytosolic factor 1)
- ncf2 (neutrophil cytosolic factor 2)
- ncf4 (neutrophil cytosolic factor 4)
- nos1 (nitric oxide synthase 1 (neuronal))
- pik3c3 (phosphatidylinositol 3-kinase, catalytic subunit type 3)
- pikfyve (phosphoinositide kinase, FYVE finger containing)
- pla2r1 (phospholipase A2 receptor 1)
- rab5aa (RAB5A, member RAS oncogene family, a)
- rab5ab (RAB5A, member RAS oncogene family, b)
- rab5b (RAB5B, member RAS oncogene family)
- rab5c (RAB5C, member RAS oncogene family)
- rab7a (RAB7a, member RAS oncogene family)
- rab7b (RAB7b, member RAS oncogene family)
- rac1a (Rac family small GTPase 1a)
- rac1b (Rac family small GTPase 1b)
- rac1l (Rac family small GTPase 1, like)
- rilp (Rab interacting lysosomal protein)
- scarb1 (scavenger receptor class B, member 1)
- sec22ba (SEC22 homolog B, vesicle trafficking protein a)
- sec22bb (SEC22 homolog B, vesicle trafficking protein b)
- sec61a1a (SEC61 translocon subunit alpha 1a)
- sec61a1b (SEC61 translocon subunit alpha 1b)
- sec61b (SEC61 translocon subunit beta)
- sec61g (SEC61 translocon subunit gamma)
- si:busm1-194e12.8 (si:busm1-194e12.8)
- si:busm1-266f07.1 (si:busm1-266f07.1)
- stx12 (syntaxin 12)
- stx12l (syntaxin 12, like)
- stx18 (syntaxin 18)
- stx7l (syntaxin 7-like)
- tap1 (transporter 1, ATP-binding cassette, sub-family B (MDR/TAP))
- tap2a (transporter associated with antigen processing, subunit type a)
- tcirg1a (T cell immune regulator 1, ATPase H+ transporting V0 subunit a3a)
- tcirg1b (T cell immune regulator 1, ATPase H+ transporting V0 subunit a3b)
- tfr1a (transferrin receptor 1a)
- thbs1b (thrombospondin 1b)
- thbs2a (thrombospondin 2a)
- thbs3a (thrombospondin 3a)
- thbs4a (thrombospondin 4a)
- thbs4b (thrombospondin 4b)
- tlr2 (toll-like receptor 2)
- tlr4al (toll-like receptor 4a, like)
- tlr4ba (toll-like receptor 4b, duplicate a)
- tlr4bb (toll-like receptor 4b, duplicate b)
- tuba1a (tubulin, alpha 1a)
- tuba1b (tubulin, alpha 1b)
- tuba1c (tubulin, alpha 1c)
- tuba2 (tubulin, alpha 2)
- tuba4l (tubulin, alpha 4 like)
- tuba5 (tubulin alpha 5)
- tuba7l (tubulin, alpha 7 like)
- tuba8l2 (tubulin, alpha 8 like 2)
- tuba8l3 (tubulin, alpha 8 like 3)
- tuba8l4 (tubulin, alpha 8 like 4)
- tubb1 (tubulin, beta 1 class VI)
- tubb2 (tubulin, beta 2A class IIa)
- tubb2b (tubulin, beta 2b)
- tubb4ba (tubulin, beta 4B class IVba)
- tubb4bb (tubulin, beta 4B class IVbb)
- tubb4bl (tubulin, beta 4B class IVb-like)
- tubb5 (tubulin, beta 5)
- tubb6 (tubulin, beta 6 class V)
- vamp3 (vesicle-associated membrane protein 3 (cellubrevin))
- zgc:100918 (zgc:100918)
- zgc:123292 (zgc:123292)
- zgc:123298 (zgc:123298)
- zgc:153264
- zgc:65894 (zgc:65894)
